GO term: regulation of T cell differentiation in thymus
Species: Homo sapiens
Database: Gene Ontology annotations
Description: Any process that modulates the frequency, rate or extent of T cell differentiation in the thymus.
Identifier: GO:0033081
Synonyms: regulation of thymic T cell differentiation; regulation of thymocyte cell differentiation; regulation of thymocyte differentiation
Parent terms: is a regulation of T cell differentiation
Regulates: regulates T cell differentiation in thymus
Child terms with annotated genes: negative regulation of T cell differentiation in thymus (8); positive regulation of T cell differentiation in thymus (7); regulation of positive thymic T cell selection (3)
Aspect: biological process
Evidence codes: IEA electronic annotation; ISS sequence or structural similarity; NAS non-traceable author statement; TAS traceable author statement

Genes annotated directly (3):
- CAMK4 (calcium/calmodulin dependent protein kinase IV): involved in, TAS PMID:18930438
- CLPTM1 (CLPTM1 regulator of GABA type A receptor forward trafficking): involved in, ISS; IEA
- SOD1 (superoxide dismutase 1): involved in, NAS PMID:16716898

Further genes annotated to more specific terms (16):
BMP4, RAG2, TESPA1, FOXJ1, TOX, TMEM131L, SHH, VNN1, ADAM8, CDKN2A, GLI2, FOXN1, RASGRP1, ZC3H8, IHH, PTPN2
